Organism: Homo sapiens
Source: Enrichr library MAGMA Drugs and Diseases
Set type: genes mapped to variants associated with a trait
Resource: https://github.com/nybell/drugsets/tree/main/DATA/GENESETS

Genes (9):
- AR (androgen receptor)
- ATP1A1 (ATPase Na+/K+ transporting subunit alpha 1)
- ATP1A2 (ATPase Na+/K+ transporting subunit alpha 2)
- ATP1A3 (ATPase Na+/K+ transporting subunit alpha 3)
- ATP1A4 (ATPase Na+/K+ transporting subunit alpha 4)
- ATP1B1 (ATPase Na+/K+ transporting subunit beta 1)
- ATP1B2 (ATPase Na+/K+ transporting subunit beta 2)
- ATP1B3 (ATPase Na+/K+ transporting subunit beta 3)
- FXYD2 (FXYD domain containing ion transport regulator 2)

Set: ATC Code C01A
